electron transport chain
Danio rerio, Gene Ontology annotations

A process in which a series of electron carriers operate together to transfer electrons from donors to any of several different terminal electron acceptors.

Identifier: GO:0022900
Parent terms: is a generation of precursor metabolites and energy
Child terms with annotated genes: respiratory electron transport chain (39); P450-containing electron transport chain (3)
Aspect: biological process
Evidence codes: IBA biological aspect of ancestor; IEA electronic annotation

Genes annotated directly (6):
- wdr93 (WD repeat domain 93): involved in, IEA
- fdx2 (ferredoxin 2): involved in, IBA
- fdx1b (ferredoxin 1b): involved in, IBA
- ndufs4 (NADH:ubiquinone oxidoreductase subunit S4): involved in, IEA
- fdx1 (ferredoxin 1): involved in, IBA
- sdha (succinate dehydrogenase complex, subunit A, flavoprotein (Fp)): involved in, IEA

Further genes annotated to more specific terms (37):
- aifm2 (AIF family member 2, ferroptosis suppressor)
- cox4i1l (cytochrome c oxidase subunit 4I1, like)
- cox5ab (cytochrome c oxidase subunit 5Ab)
- cox5bb (cytochrome c oxidase subunit 5Bb)
- cox6c (cytochrome c oxidase subunit 6C)
- cox7a1 (cytochrome c oxidase subunit 7A1)
- cox7a2b (cytochrome c oxidase subunit 7A2b)
- cox7a2l (cytochrome c oxidase subunit 7A2 like)
- cox8a (cytochrome c oxidase subunit 8A)
- cox8b (cytochrome c oxidase subunit 8B)
- cycsb (cytochrome c, somatic b)
- gba1 (glucosylceramidase beta 1)
- mt-co1 (cytochrome c oxidase I, mitochondrial)
- mt-co3 (cytochrome c oxidase III, mitochondrial)
- mt-nd1 (NADH dehydrogenase 1, mitochondrial)
- mt-nd2 (NADH dehydrogenase 2, mitochondrial)
- mt-nd3 (NADH dehydrogenase 3, mitochondrial)
- mt-nd4 (NADH dehydrogenase 4, mitochondrial)
- mt-nd5 (NADH dehydrogenase 5, mitochondrial)
- ndufs2 (NADH:ubiquinone oxidoreductase core subunit S2)
- ndufs8b (NADH:ubiquinone oxidoreductase core subunit S8b)
- ndufv3 (NADH:ubiquinone oxidoreductase subunit V3)
- pm20d1.1 (peptidase M20 domain containing 1, tandem duplicate 1)
- pm20d1.2 (peptidase M20 domain containing 1, tandem duplicate 2)
- ppargc1a (peroxisome proliferator-activated receptor gamma, coactivator 1 alpha)
- sdhaf2 (succinate dehydrogenase complex assembly factor 2)
- sdhb (succinate dehydrogenase complex, subunit B, iron sulfur (Ip))
- sdhc (succinate dehydrogenase complex, subunit C, integral membrane protein)
- sdhda (succinate dehydrogenase complex, subunit D, integral membrane protein a)
- sdhdb (succinate dehydrogenase complex, subunit D, integral membrane protein b)
- si:ch211-226l4.6 (si:ch211-226l4.6)
- si:dkey-85n7.8 (si:dkey-85n7.8)
- smpd1 (sphingomyelin phosphodiesterase 1)
- uqcc3 (ubiquinol-cytochrome c reductase complex assembly factor 3)
- uqcr10 (ubiquinol-cytochrome c reductase, complex III subunit X)
- uqcr11 (ubiquinol-cytochrome c reductase, complex III subunit XI)
- uqcrq (ubiquinol-cytochrome c reductase, complex III subunit VII)
